glomerular basement membrane development
Xenopus tropicalis, Gene Ontology annotations

The process whose specific outcome is the progression of the glomerular basement membrane over time, from its formation to the mature structure. The glomerular basement membrane is the basal laminal portion of the glomerulus which performs the actual filtration.

Identifier: GO:0032836
Parent terms: is a extracellular matrix organization; is a anatomical structure development; part of glomerulus development
Aspect: biological process
Evidence codes: IBA biological aspect of ancestor

Genes annotated directly (2):
- col18a1 (collagen type XVIII alpha 1): involved in, IBA
- LOC100495290 (collagen alpha-1(I) chain): involved in, IBA
